Organism: Xenopus tropicalis
Source: Gene Ontology annotations
Aspect: biological process
Evidence codes: IBA biological aspect of ancestor; IEA electronic annotation

Genes annotated directly: acts upstream of or within, IEA (5):
amdhd2 extl2 gnpda1 gnpda2 oga

Genes annotated directly: involved in, IBA (9):
chst1, chst1l, chst2, chst3, chst4, chst5, chst6, chst7, mgat3

GO term: N-acetylglucosamine metabolic process
The chemical reactions and pathways involving N-acetylglucosamine. The D isomer is a common structural unit of glycoproteins in plants, bacteria and animals; it is often the terminal sugar of an oligosaccharide group of a glycoprotein.
Identifier: GO:0006044
Synonyms: N-acetylglucosamine metabolism
Parent terms: is a amino sugar metabolic process
Child terms with annotated genes: N-acetylglucosamine catabolic process (3)
